# positive regulation of compound eye retinal cell programmed cell death

Organism: Drosophila melanogaster
Source: Gene Ontology annotations
Aspect: biological process
Evidence codes: IMP mutant phenotype

Any process that activates or increases the frequency, rate or extent of programmed cell death that occurs in the compound eye retina.

Genes annotated directly (4):
- lz (lozenge): involved in, IMP PMID:15879554
- ec (echinus): involved in, IMP PMID:17612403
- klu (klumpfuss): involved in, IMP PMID:15172685
- wg (wingless): involved in, IMP PMID:15511643

Further genes annotated to more specific terms (1):
morgue

Identifier: GO:0046672
Parent terms: is a regulation of compound eye retinal cell programmed cell death; is a positive regulation of retinal cell programmed cell death
Regulates: positively regulates compound eye retinal cell programmed cell death
Child terms with annotated genes: positive regulation of compound eye retinal cell apoptotic process (1)
